Usher Syndrome, Type ID/F
Rattus norvegicus, Rat Genome Database disease ontology annotations

Identifier: DOID:9006896
Synonyms: Usher Syndrome, Type 1D/F; Usher Syndrome, Type ID/F, Digenic
Parent terms: is a Usher syndrome type 1D; is a Usher syndrome type 1F
Evidence codes: ISO sequence orthology

Genes annotated directly (1):
- Pcdh15 (protocadherin related 15): ISO from ClinVar PMID:15537665
